Signaling by Retinoic Acid
Homo sapiens, miEAA, miRPathDB Reactome mature

microRNAs (1):
hsa-miR-34c-5p
